Organism: Homo sapiens
Source: DisGeNET, all sources
Class: Neoplastic Process

Score 0.3 or more (32):
- BCL2 (BCL2 apoptosis regulator)
- BCL6 (BCL6 transcription repressor)
- RAD54L (RAD54 like)
- RAD54B (RAD54 homolog B)
- FAS (Fas cell surface death receptor)
- CASP10 (caspase 10)
- CSF3 (colony stimulating factor 3)
- MTHFR (methylenetetrahydrofolate reductase)
- HLA-DRB1 (major histocompatibility complex, class II, DR beta 1)
- NPM1 (nucleophosmin 1)
- NBN (nibrin)
- TYMS (thymidylate synthetase)
- SHMT1 (serine hydroxymethyltransferase 1)
- CBS (cystathionine beta-synthase)
- CD79B (CD79b molecule)
- BRAF (B-Raf proto-oncogene, serine/threonine kinase)
- CYP2E1 (cytochrome P450 family 2 subfamily E member 1)
- PAX5 (paired box 5)
- CD79A (CD79a molecule)
- CSF2 (colony stimulating factor 2)
- IFNA2 (interferon alpha 2)
- TFRC (transferrin receptor)
- BCL10 (BCL10 immune signaling adaptor)
- CHEK2 (checkpoint kinase 2)
- BHMT (betaine--homocysteine S-methyltransferase)
- CREBBP (CREB binding lysine acetyltransferase)
- EPHX1 (epoxide hydrolase 1)
- FPGS (folylpolyglutamate synthase)
- IKBKB (inhibitor of nuclear factor kappa B kinase subunit beta)
- PRF1 (perforin 1)
- SPEN (spen family transcriptional repressor)
- TBL1XR1 (TBL1X/Y related 1)

Score 0.1 to 0.3 (28):
S1PR2 MTSS1 ATM KIT TET2 ASXL1 ALK CCND1 CD19 MS4A1 TNFRSF8 CDKN2A EZH2 IGH IL2 IL10 LTA MYC NTHL1 ABCB1 SRSF2 TNF TP53 VEGFA PDLIM7
SMUG1 RTEL1 KRT20

Score below 0.1, mostly text-mined (673):
NAT2, IL6, GSTP1, IL4, LEP, NLRP2, NAT1, ARR3, CASR, CD37, CXADR, IL2RA, IRF4, PIK3CD, PRKAR1A, CXCL12, SPG7, TRBV20OR9-2, CDR3, NR1I3, TRIM13, CD274, CXADRP1, CD34, CD40LG,
CD70, ERCC2, FCGR3A, FGF2, GSTM1, GSTT1, LEPR, MTR, STAT3, RBM45, AKT1, BCR, CASP8, CD22, CD40, CD44, CDKN2B, FCGR2A, CXCL8, MDM2, MTRR, NCAM1, NOS2, PIK3CA, PIK3CB,
PIK3CG, MAPK1, TLR2, VDR, XRCC1, TNFSF10, DLC1, TNFSF13B, TBC1D9, AICDA, H3P10, AHR, SERPING1, CALM1, CALM2, CALM3, CASP3, CASP9, KRIT1, CD28, CD38, CD47, CDK2, CCR5, CTLA4,
FOXO1, GPX1, H2AX, HLA-DQB1, IFI27, IGL, IL1RN, IL12A, IL13, MRE11, MSH2, MYD88, NFKB1, NPAS2, PLK1, PON1, PSMD9, RAF1, RNASE3, SELL, TP73, CXCR4, CLLS2, HDAC9, DLEC1,
BCL2L11, ZNRD2, DCTN6, ALDH1L1, HPGDS, FOXP3, TMED7, TLR9, CAMKMT, TNFRSF13C, TICAM2, LINC01194, MIR21, TMED7-TICAM2, H3P23, ANXA5, XIAP, KLK3, BAX, BCL3, CXCR5, BRCA1, BTK, TSPO, CASP1,
CAT, CCND3, CDC25A, CDKN1B, CEBPA, CMA1, CCR7, CRK, MAPK14, CYBA, CYP1A1, CYP2B6, CYP2C9, DDIT3, EPO, ERBB2, FGFR4, FH, FN1, GBA1, HLA-A, HLA-B, HLA-G, IRF8, IL18,
ISG20, KDR, LGALS1, LTB, MCL1, MGMT, MKI67, MMP2, MMP9, MOS, MPO, ABCC1, MTX1, MUC1, MYOD1, NME1, NPR2, PCNA, PDCD1, PIM1, PLXNA2, PTEN, PTPN6, RIT1, BRD2,
CCL21, SLC16A1, SOD2, AURKA, SYK, TGFB1, TIMP1, TIMP2, TLR1, TRAF1, TRAF3, WRN, GPANK1, AIMP2, NR0B2, TP63, DYNLL1, TNFRSF10B, SOCS3, GRAP2, HDAC6, RAD50, CIB1, MRPL28, AHSA1,
SUB1, KLRK1, TOGARAM1, TNFAIP8, RNF19A, POLDIP2, MCAT, MCTS1, NXT1, POLE3, MIB1, BACH2, MARCKSL1, WLS, ARHGAP24, TXLNA, IFNL3, CLEC4D, SLC35B2, ASPG, MIR150, MIR155, MIR203A, MIR34A, RUMY2,
CCR2, RUMY1, MEF2B, KLRC4-KLRK1, ERVK-32, H3P9, H3P11, ACAA1, ACACA, PARP1, AGRP, AIF1, ALB, ALDH1A1, ALPP, ANG, ANPEP, ANXA1, BIRC5, APOH, APRT, FASLG, AR, ARG1, RHOA,
RHOH, ATHS, ATIC, B2M, BCHE, BCL2L1, BCL7A, TNFRSF17, BDNF, BLM, BRCA2, FMNL1, CAV3, SERPINA6, CCK, CCND2, CD5, CD14, TNFSF8, CD33, CD59, CDK11B, CDC6, CDH13, CDK4,
CDK6, CDKN1A, CDKN2C, CD52, CES1, CFL1, CHEK1, COMT, CR2, CRY2, CSF3R, CTAG1B, CTNNB1, CUX1, CX3CR1, CYP1B1, CYP17A1, CYP24A1, CYP27B1, CD55, DAPK1, DCC, ACE, AKR1C1, DDT,
DECR1, DNMT1, DPP4, E2F1, EEF2, EIF4A2, EIF4E, EIF4G1, EPHB2, EPHX2, ERCC5, ESR1, ETS1, FCGR1A, FCGR2B, FCGR3B, FCN2, FGFR1, FOXM1, FLT1, FLT3, FLT3LG, FLT4, FRA16B, MTOR,
G6PD, GCHFR, GNA15, GPR34, GPT, GSTM3, MSH6, GUCY2D, GZMB, HBB, HGF, HIC1, HIF1A, HMGB1, HOXC5, HOXC6, HRAS, HSPA1L, HSPA4, HSPD1, TNC, ICAM1, ID4, IDH1, IDH2,
IFNG, IFNGR2, IL1B, IL2RG, IL5, IL7R, IL9, IL10RA, IL12B, IL12RB1, IL15, IL16, TNFRSF9, IDO1, INSL3, INSR, ISL1, ITGB3, JAK2, KIR2DS1, KIR3DS1, KRAS, KRT81, LAIR1, RPSA,
LBR, LGALS3, LGALS7, LMNA, LSP1, LTK, SH2D1A, EPCAM, MBP, MDK, MDM4, MFAP1, KMT2A, MME, MMP1, MMP3, MNAT1, MSH5, MSMB, MTAP, MTHFD1, MYCL, MYCN, NCF4, NEDD9,
NFKBIL1, NGF, NOS1, NOS3, NPY, NOTCH4, NTRK1, OGG1, ORC4, P2RX7, PEBP1, PAEP, PAFAH1B1, PC, SERPINA5, PDE6H, PDGFRA, PDGFRB, PLAG1, PML, PMS1, PRKCA, PRKCB, MAPK3, MAPK8,
MAP2K1, PRL, PROS1, RELN, PSMB6, PSMB9, PSMD7, PTGS2, PTPN11, PTPN13, PTPRC, PTPRJ, NECTIN2, RAC2, RB1, RCD1, RFC1, RING1, RMD1, RORA, RORB, RPS6, RRM1, RXRB, RYR3,
S100A4, SAI1, CCL1, CCL5, SELE, SEMG1, SHMT2, PMEL, STIL, SLC19A1, SLPI, SOAT1, SPN, SPP1, SRC, SST, STAT6, TAP2, TAT, TCF3, TCN1, TERC, TERT, TFDP1, TGFBR1,
TGFBR2, TGFBR3, THY1, TIA1, TJP1, TSPAN7, TNFAIP3, TNFRSF1A, TNFRSF1B, TPM3, TRAF6, TYRO3, UBE2I, UCP1, VCAM1, VIP, VIPR1, XPO1, XRCC4, YY1, YWHAE, ZAP70, ZBTB16, ZMYM2, IL1R2,
PRRC2A, MAFK, ADAM12, KMT2D, TCL1A, NCOA3, H4C9, H4C1, H4C4, H4C6, H4C12, H4C11, H4C3, H4C8, H4C2, H4C5, H4C13, H4C14, DYRK2, AKR1C3, NCOA1, TNFSF13, TNFRSF14, TNFRSF10A, CES2,
NRP1, GGH, CDK5R1, PER3, MBD2, LIMD1, ARTN, FCGR2C, ARHGEF2, KLF4, ADIPOQ, NPEPPS, EEF1E1, BAG5, CLOCK, CYTIP, NCOR2, TCL1B, RGS6, BCLAF1, BMS1, SLC23A2, SLC23A1, TANK, SMC4,
EDIL3, ZNF197, RABEPK, SPRY2, DLEU1, LANCL1, TNIP1, AKR1A1, TLR6, TUBA1B, CRTAP, SLCO1B1, KHDRBS1, MASP2, CCR9, HSPH1, CCL27, LYVE1, EBNA1BP2, UBE2C, RASSF1, TPX2, ACSBG1, SF3B1, CADM1,
PART1, ATRNL1, PDLIM3, IGHV3OR16-7, IGHV3-69-1, IGHV1-12, DLL1, ICOS, GPR132, PSAT1, ERVW-1, SMARCAL1, DERL2, GOLGA7, LEF1, PLEKHO1, C1RL, WT1-AS, ATRAID, GDE1, FBLIM1, TMEM260, LAMTOR1, NAT10, CCAR1,
CFC1, PCDHGB7, POLE4, DHX33, GOPC, KIR2DL5A, SCYL1, CFAP97, POLD4, C6orf47, CXCL16, IL21, IGAN1, ERVK-6, PLEKHG2, RAPH1, BIRC7, VTCN1, ASRGL1, RNF34, DEFB126, TLR10, MIXL1, CARD11, HAVCR2,
PWWP3A, DIXDC1, TSLP, MTDH, MUC16, PRRT2, CDCA5, NLRP3, TIRAP, MIR155HG, H4C16, TPPP2, SLCO6A1, RMDN2, TIGIT, CTAG1A, H19, ARMH1, GSTK1, KMT5A, LOC390714, MIRLET7B, MIR124-1, MIR143, MIR152,
MIR200B, MIR26B, MIR28, MIR17HG, XRCC6P5, MIR148B, KIR2DL5B, H4C15, MIR202, MIR502, SCFV, LGALS7B, OCM, MIR618, ERVK-20, H3P12, ERVK-18, LOC102723407, LOC102724971, UPK3B, LOC105379528, H3P28, H3P5

Disease: Lymphoma, Non-Hodgkin
UMLS: C0024305
